# E2F7 (E2F transcription factor 7)

Organism: Homo sapiens
Source: ChEA3 tissue library, ovary
Content: genes co-expressed with the factor in samples of this tissue

Co-expressed genes (300):
BMAL2, PKIA, ITGA6, DLC1, SACS, TCP1, ANLN, SMURF2, FBXO5, ZNF367, CDCA2, MAPKAP1, RBL1, CDC27, FRMD6, KIF18A, MYBL1, NCAPG, SLC20A1, CDV3, POP1, NT5E, DPY19L1, ERCC6L, XRCC4,
MMP16, RP11-564D11.3, NCEH1, RRAS2, SHCBP1, CTNNAL1, MSANTD3, YES1, UTP15, PDSS1, KPNB1, CEP55, PTPN11, CCNA2, SLC35G1, TTK, TOP2A, UTP20, BAG2, BNIP3P4, AXL, SPDL1, HSPA8, CLSPN, MELK,
SKA3, RP11-381E24.4, WDR36, DSTNP1, HJURP, CCNE2, MRPL49P2, CDC25A, KIF14, RP3-468K18.6, KNL1, CDC6, FEZ2, KATNBL1P3, AC098826.5, DST, IGKV1OR-2, POLR3G, TAF5, BUB1B, NLN, MTRF1L, ARHGAP11A, PGBD1, PSMD2,
PSMD1, KIF11, AC021106.1, ASCC3, CENPN, SNAPC1, MAP4K4, ABCE1, DEPDC1, UAP1, RP11-173A8.2, PLEK2, NIN, ALX1, LUZP1, CENPI, CLMP, WDHD1, SMC2, NUF2, AC109631.1, SLC25A32, CCT2, DDIAS, AGPS,
RACGAP1, SLK, B4GALT6, RP11-677M14.6, DLGAP5, IPO11, ASPM, ADRB2, TLCD4-RWDD3, STIL, EIF5A2, NUP50, ADAMTS6, UTP18, MTCL1, HMMR, NETO2, PRKACB, RP11-745A24.1, GBE1, GDAP1, IL31RA, PPP4R1, ASPH, SRSF1,
RP1-179N16.3, RGS20, OBI1, FGF2, MICAL2, FTLP8, CKAP5, YARS2, SMURF2P1, PGM2, LA16C-13E4.3, BORA, POLE2, SPAG5, GGH, MCM10, NDC80, DIS3, IKBIP, CCNB1, LSM12P1, SCHIP1, ULBP3, CDK17, PSMC3IP,
RP11-1070A24.1, GPATCH11, FOXL1, CAPRIN2, FBXO30, RAB3B, AC090094.1, GTF2H1, BLTP3B, CBX1, C8orf88, BUB3, RAC1P7, DIAPH3, UBA6, KIF2C, CHAC2, DLG1, USP47, AL022067.1, CCDC112, CHD1, CCNH, ELL2, SERBP1,
RRP1B, VEPH1, NUP58, VAMP7, NUDCD1, TUBA1B, GPR151, ERBIN, DNM1L, PRPS1P2, BBS7, PLK2, TUBA1C, MAP7D3, CGB8, SUPT4H1P1, RP11-253M7.3, AC009303.3, ABHD3, AC011043.1, KIF23, RP11-17P16.2, TNFRSF10D, BLID, GNG12,
CCDC43, SAAL1, PFN1P3, KIF4A, CTB-60B18.15, PARPBP, RP11-717K11.2, PPP2CA, SETD9, XPA, ZFP69, GLMN, DNMBP, BRCA1, ATAD2, STK17A, NFU1P2, KTN1, RP11-545J16.1, BLM, GNB4, C18orf54, NEMP2, MB21D2, MED1,
RPAP3, CSE1L, CEP78, ECT2, ACTRT3, VDAC1, DCUN1D5, AP3S1, RP11-170N16.2, TARS1, FAM169A, U2SURP, TPX2, TSR1, ETF1, COPB1, PPIHP1, LTV1, SH3GL3, SLC35G2, CCDC18, ALCAM, ARHGAP10, CENPE, IPO7,
KNSTRN, CTB-60B18.17, ZNF602P, B3GLCT, NOC3L, GLIPR1, FEN1, TEX56P, SLC25A14P1, SSR3, HBS1L, DENND5B, TNFSF9, SUV39H2, AGTPBP1, NAE1, HSPD1, LRRC59, RPF2, OSBPL8, RP13-122B23.9, RARS1P1, F3, BDNF, NTNG1,
SLC71A2, ADORA2B, BTBD10, AGPS-DT, CIT, RP11-125O5.2, RP1-39G22.4, SMC3, NCBP1, RP11-270F18.2, AL365181.1, TNFAIP1, GNG11, RECQL, CKAP2, PRKDC, GPR176, IBTK, CAB39, TICAM2, NUSAP1, TGS1, RRM2, DTL, PBK
